Organism: Homo sapiens
Source: miEAA, NPInter mature

microRNAs (17):
hsa-miR-4299 hsa-miR-186-3p hsa-miR-519d-3p hsa-miR-526b-3p hsa-miR-93-3p hsa-miR-129-2-3p hsa-miR-378c hsa-miR-450b-3p hsa-miR-627-5p hsa-miR-1237-3p hsa-miR-1276 hsa-miR-506-3p hsa-miR-129-1-3p hsa-miR-1197 hsa-miR-124-3p hsa-miR-138-2-3p hsa-miR-562

microRNA set: CTSH
